Compound: 4'-Methoxyacetophenone
Species: Homo sapiens
Database: DSigDB
Evidence: PubChem bioassay activity

Targets (1):
- ESR1 (estrogen receptor 1): Potency 44.6008 uM
